GO term: cellular response to steroid hormone stimulus
Species: Bos taurus
Database: Gene Ontology annotations
Description: Any process that results in a change in state or activity of a cell (in terms of movement, secretion, enzyme production, gene expression, etc.) as a result of a steroid hormone stimulus.
Identifier: GO:0071383
Parent terms: is a cellular response to hormone stimulus; is a response to steroid hormone; is a cellular response to lipid
Child terms with annotated genes: steroid hormone receptor signaling pathway (39); cellular response to corticosteroid stimulus (16); cellular response to progesterone stimulus (1)
Aspect: biological process
Evidence codes: IEA electronic annotation; ISS sequence or structural similarity

Genes annotated directly (4):
- NKX3-1 (NK3 homeobox 1): involved in, ISS; IEA
- MGARP (mitochondria localized glutamic acid rich protein): involved in, ISS
- UBE2L3 (ubiquitin conjugating enzyme E2 L3): involved in, ISS
- URI1 (URI1 prefoldin like chaperone): involved in, IEA; ISS

Genes annotated directly: involved in, IEA (5):
- AR (androgen receptor)
- ATP1A2 (ATPase Na+/K+ transporting subunit alpha 2)
- MED1 (mediator complex subunit 1)
- NR3C1 (nuclear receptor subfamily 3 group C member 1)
- TFPI (tissue factor pathway inhibitor)

Further genes annotated to more specific terms (50):
RXRB, AQP1, TMSB4, KLF9, SRC, DDX17, ANXA1, RXRA, HNF4G, NCOA1, SSTR2, DNAJA1, UBE3A, C16H1orf116, ESRRB, ESR2, DAXX, KDM4C, ZDHHC7, WBP2, RXRG, NEUROD1, ESRRG, PDE3A, A0AAF6YHR7,
PCK1, ZFP36, TMF1, SSTR5, TRIP4, GPER1, RWDD1, GSK3B, ESRRA, ESR1, CASP9, ZFP36L2, OR51E2, YWHAH, CCDC62, PARK7, NR5A1, POU4F2, VPS54, DDX5, RBFOX2, ABHD2, NEDD4, PCK2, PGR
